LINEZOLID
Homo sapiens, Harmonizome dataset DGIdb Drug Targets 2026

Link: https://dgidb.org/results?searchType=drug&searchTerms=LINEZOLID
Set type: drug
Association: protein-drug associations by data aggregation and curation
Measurement: association by data aggregation

Genes (9):
- IL6 (interleukin 6)
- MAOB (monoamine oxidase B)
- MAOA (monoamine oxidase A)
- MRPL36 (mitochondrial ribosomal protein L36)
- RPSA (ribosomal protein SA)
- CYP2C9 (cytochrome P450 family 2 subfamily C member 9)
- CYP1A2 (cytochrome P450 family 1 subfamily A member 2)
- CYP2D6 (cytochrome P450 family 2 subfamily D member 6 (gene/pseudogene))
- CYP3A4 (cytochrome P450 family 3 subfamily A member 4)
